Organism: Mus musculus
Source: Enrichr library MGI Mammalian Phenotype 2017
Set type: genes associated with a phenotype

Genes (9):
- Gpr143 (G protein-coupled receptor 143)
- Scrib (scribbled planar cell polarity)
- Pax2 (paired box 2)
- Nmnat2 (nicotinamide nucleotide adenylyltransferase 2)
- Ephb1 (Eph receptor B1)
- Pou4f2 (POU domain, class 4, transcription factor 2)
- Gap43 (growth associated protein 43)
- Vax1 (ventral anterior homeobox 1)
- Vax2 (ventral anterior homeobox 2)

Gene set: MP:0001332 abnormal optic nerve innervation
